# normal CMG complex assembly

Organism: Schizosaccharomyces pombe
Source: PomBase single-locus phenotype annotations

A cellular process phenotype observed in the vegetative growth phase of the life cycle in which CMG complex assembly is normal (i.e. indistinguishable from wild type).

Genes whose perturbation gives this phenotype (2):
- cdc20 (DNA polymerase epsilon catalytic subunit Cdc20): cdc20-ct1 (amino_acid_mutation, Not assayed or wild type, Chromatin immunoprecipitation experiment) PMID:22718908
- cdc45 (DNA replication pre-initiation complex subunit Cdc45): cdc45-3A (amino_acid_mutation, Not assayed or wild type, Western blot assay) PMID:34108240

Identifier: FYPO:0006726
Synonyms: normal CMG complex assembly during vegetative growth
Parent terms: is a normal protein complex assembly during vegetative growth
